Organism: Homo sapiens
Source: KEA3, Cheng.KSIN library
Content: kinase-substrate interactions compiled by Cheng and colleagues

Substrates (6):
YAP1, MDM4, RPA2, ZYX, GADD45A, PPP2R1A

Kinase: LATS1 (large tumor suppressor kinase 1)
